GO term: response to exogenous dsRNA
Species: Caenorhabditis elegans
Database: Gene Ontology annotations
Description: Any process that results in a change in state or activity of a cell or an organism (in terms of movement, secretion, enzyme production, gene expression, etc.) as a result of an exogenous double-stranded RNA stimulus.
Identifier: GO:0043330
Synonyms: response to exogenous double-stranded RNA
Parent terms: is a response to dsRNA
Aspect: biological process
Evidence codes: IMP mutant phenotype

Genes annotated directly (1):
- rde-12 (DEAD-box ATP-dependent RNA helicase rde-12): involved in, IMP PMID:24684931
